Set: GOMF_LACTATE_DEHYDROGENASE_ACTIVITY
Species: Homo sapiens
Database: MSigDB 2026.2.Hs, GO molecular function
Description: lactate dehydrogenase activity
Exact source: GO:0004457

Members (6):
LDHC, LDHB, LDHA, LDHAL6A, LDHAL6B, LDHD
